# RNA absent from cell during cellular response to pheromone

Organism: Schizosaccharomyces pombe
Source: PomBase single-locus phenotype annotations

A cell phenotype in which the amount of RNA measured in a cell is too low to detect during a cellular response to a pheromone. Total RNA or a specific RNA may be affected.

Genes whose perturbation gives this phenotype (1):
- cdc10 (DNA-binding transcription factor, MBF transcription factor complex subunit Cdc10): cdc10-129 (amino_acid_mutation, Not assayed or wild type, transcript expression level) PMID:9034336

Identifier: FYPO:0004072
Synonyms: transcripts absent from cell during cellular response to pheromone; undetectable RNA level during cellular response to pheromone
Parent terms: is a RNA absent from cell; is a decreased RNA level during cellular response to pheromone
